Organism: Homo sapiens
Source: Harmonizome dataset GO Biological Process Annotations 2025
Set type: biological process
Association: gene-biological process associations from curated gene annotations
Measurement: association by literature curation

Genes (19):
- AGMO (alkylglycerol monooxygenase)
- PCK1 (phosphoenolpyruvate carboxykinase 1)
- GPAT2 (glycerol-3-phosphate acyltransferase 2, mitochondrial)
- GPAM (glycerol-3-phosphate acyltransferase, mitochondrial)
- MOGAT3 (monoacylglycerol O-acyltransferase 3)
- LPIN3 (lipin 3)
- MOGAT2 (monoacylglycerol O-acyltransferase 2)
- DGAT2 (diacylglycerol O-acyltransferase 2)
- MOGAT1 (monoacylglycerol O-acyltransferase 1)
- LPIN1 (lipin 1)
- TMEM68 (transmembrane protein 68)
- LPGAT1 (lysophosphatidylglycerol acyltransferase 1)
- PCK2 (phosphoenolpyruvate carboxykinase 2, mitochondrial)
- GPAT3 (glycerol-3-phosphate acyltransferase 3)
- PNPLA3 (patatin like domain 3, 1-acylglycerol-3-phosphate O-acyltransferase)
- LPIN2 (lipin 2)
- DGAT1 (diacylglycerol O-acyltransferase 1)
- GPAT4 (glycerol-3-phosphate acyltransferase 4)
- GK (glycerol kinase)

Set: triglyceride biosynthetic process
The chemical reactions and pathways resulting in the formation of a triglyceride, any triester of glycerol. (Gene Ontology, GO_0019432)
Link: http://amigo.geneontology.org/amigo/term/GO:0019432
